Disease: 46, XY female
Species: Homo sapiens
Database: DisGeNET, all sources
UMLS: C0432470
Class: Disease or Syndrome

Score 0.1 to 0.3 (1):
SRY

Score below 0.1, mostly text-mined (24):
- NR5A1 (nuclear receptor subfamily 5 group A member 1)
- AR (androgen receptor)
- NR0B1 (nuclear receptor subfamily 0 group B member 1)
- SOX9 (SRY-box transcription factor 9)
- CYP17A1 (cytochrome P450 family 17 subfamily A member 1)
- PRKY (protein kinase Y-linked (pseudogene))
- SRD5A2 (steroid 5 alpha-reductase 2)
- DMRT2 (doublesex and mab-3 related transcription factor 2)
- STS (steroid sulfatase)
- DMRT1 (doublesex and mab-3 related transcription factor 1)
- FANCA (FA complementation group A)
- FGF9 (fibroblast growth factor 9)
- NR6A1 (nuclear receptor subfamily 6 group A member 1)
- HSD17B3 (hydroxysteroid 17-beta dehydrogenase 3)
- IL1B (interleukin 1 beta)
- CD99 (CD99 molecule (Xg blood group))
- MPZ (myelin protein zero)
- ORC4 (origin recognition complex subunit 4)
- PMP22 (peripheral myelin protein 22)
- PRKX (protein kinase cAMP-dependent X-linked catalytic subunit)
- SSRP1 (structure specific recognition protein 1)
- ZFY (zinc finger protein Y-linked)
- UBL4A (ubiquitin like 4A)
- WNT4 (Wnt family member 4)
